Organism: Homo sapiens
Source: Human Phenotype Ontology gene annotations

Genes with this phenotype in their diseases (2):
- NEK8 (NIMA related kinase 8): Renal-hepatic-pancreatic dysplasia (ORPHA:294415, occasional)
- NPHP3 (nephrocystin 3): Renal-hepatic-pancreatic dysplasia (ORPHA:294415, occasional)

Phenotype: Increased circulating lipoprotein lipase concentration
Increased concentration of lipoprotein lipase in the blood circulation.
Identifier: HP:0033478
Synonyms: Elevated lipoprotein lipase level
Parent terms: is a Abnormal circulating lipoprotein lipase concentration
